Organism: Homo sapiens
Source: MSigDB 2026.2.Hs, GO biological process

Members (89):
ACE2, ARL6IP1, ARL6IP5, ATP1A2, CLN3, CLTRN, CTNS, DTNBP1, ITGB1, KMO, LEP, LLGL2, MFSD12, NTSR1, PER2, PRAF2, RAB3GAP1, SFXN1, SFXN3, SLC15A4, SLC16A10, SLC17A6, SLC17A7, SLC17A8, SLC1A1,
SLC1A2, SLC1A3, SLC1A4, SLC1A5, SLC1A6, SLC1A7, SLC22A2, SLC25A12, SLC25A13, SLC25A15, SLC25A18, SLC25A2, SLC25A22, SLC25A29, SLC25A45, SLC36A1, SLC36A2, SLC36A3, SLC36A4, SLC38A1, SLC38A10, SLC38A11, SLC38A2, SLC38A3, SLC38A4,
SLC38A5, SLC38A6, SLC38A7, SLC38A8, SLC38A9, SLC3A1, SLC3A2, SLC43A1, SLC43A2, SLC47A1, SLC66A1, SLC66A1LP, SLC6A15, SLC6A17, SLC6A20, SLC6A7, SLC7A1, SLC7A10, SLC7A11, SLC7A13, SLC7A2, SLC7A3, SLC7A4, SLC7A5, SLC7A5P1,
SLC7A5P2, SLC7A6, SLC7A7, SLC7A8, SLC7A9, SLCO3A1, STXBP1, TMEM44, TNF, TTYH1, TTYH2, TTYH3, UCP2, VPS54

Gene list: GOBP_L_AMINO_ACID_TRANSPORT
L-amino acid transport
Exact source: GO:0015807
